# NORDAZEPAM

Organism: Homo sapiens
Source: Probes & Drugs

Targets (20):
- OPRK1 (opioid receptor kappa 1): biochemical pActivity 5.0
- GABRG1 (gamma-aminobutyric acid type A receptor subunit gamma1): biochemical pActivity 4.14
- GABRB1 (gamma-aminobutyric acid type A receptor subunit beta1): biochemical pActivity 4.14
- GABRG2 (gamma-aminobutyric acid type A receptor subunit gamma2): biochemical pActivity 4.14
- GABRP (gamma-aminobutyric acid type A receptor subunit pi): biochemical pActivity 4.14
- PDE4D (phosphodiesterase 4D): biochemical pActivity 4.92
- GABRB2 (gamma-aminobutyric acid type A receptor subunit beta2): positive allosteric modulator
- GABRA1 (gamma-aminobutyric acid type A receptor subunit alpha1): biochemical pActivity 7.31
- GABRQ (gamma-aminobutyric acid type A receptor subunit theta): biochemical pActivity 4.14
- GABRA5 (gamma-aminobutyric acid type A receptor subunit alpha5): biochemical pActivity 4.14
- GABRE (gamma-aminobutyric acid type A receptor subunit epsilon): biochemical pActivity 4.14
- GABRB3 (gamma-aminobutyric acid type A receptor subunit beta3): biochemical pActivity 4.14
- GABRA2 (gamma-aminobutyric acid type A receptor subunit alpha2): biochemical pActivity 4.14
- NTSR1 (neurotensin receptor 1): biochemical pActivity 4.85
- GABRA6 (gamma-aminobutyric acid type A receptor subunit alpha6): biochemical pActivity 4.14
- GABRG3 (gamma-aminobutyric acid type A receptor subunit gamma3): biochemical pActivity 4.14
- CNR1 (cannabinoid receptor 1): biochemical pActivity 9.22
- GABRD (gamma-aminobutyric acid type A receptor subunit delta): biochemical pActivity 4.14
- GABRA3 (gamma-aminobutyric acid type A receptor subunit alpha3): biochemical pActivity 4.14
- GABRA4 (gamma-aminobutyric acid type A receptor subunit alpha4): biochemical pActivity 4.14
